Organism: Rattus norvegicus
Source: Rat Genome Database disease ontology annotations
Evidence codes: ISO sequence orthology

Genes annotated directly (1):
- Kcnh1 (potassium voltage-gated channel subfamily H member 1): ISO from OMIM; ISO from ClinVar PMID:16199547

Disease: Zimmermann-Laband Syndrome 1
Identifier: DOID:9002680
Synonyms: gingival fibromatosis with abnormal fingers, fingernails, nose and ears, and splenomegaly; ZLS1
Parent terms: is a Zimmerman Laband Syndrome
